Sarcomatoid Mesothelioma
Homo sapiens, miEAA, HMDD precursor

microRNAs (2):
hsa-mir-34b hsa-mir-34c
